Organism: Homo sapiens
Source: miEAA, GO Annotations indirect mature

microRNAs (4):
hsa-miR-98-5p, hsa-miR-320a-3p, hsa-miR-200b-3p, hsa-miR-27b-3p

microRNA set: mitochondrial RNA surveillance (GO:2000827)
